Widened cerebellar subarachnoid space
Homo sapiens, Human Phenotype Ontology gene annotations

An increase in size of the anatomic space between the arachnoid membrane and pia mater in the region surrounding the cerebellum.

Identifier: HP:0012765
Parent terms: is a Widened subarachnoid space

Genes with this phenotype in their diseases (6):
- NMNAT1 (nicotinamide nucleotide adenylyltransferase 1): spondyloepiphyseal dysplasia, sensorineural hearing loss, impaired intellectual development, and leber congenital amaurosis (OMIM:619260, 1/1)
- SEPSECS (Sep (O-phosphoserine) tRNA:Sec (selenocysteine) tRNA synthase): Pontocerebellar hypoplasia type 2 (ORPHA:2524, occasional)
- TSEN15 (tRNA splicing endonuclease subunit 15): Pontocerebellar hypoplasia type 2 (ORPHA:2524, occasional)
- TSEN2 (tRNA splicing endonuclease subunit 2): Pontocerebellar hypoplasia type 2 (ORPHA:2524, occasional)
- TSEN34 (tRNA splicing endonuclease subunit 34): Pontocerebellar hypoplasia type 2 (ORPHA:2524, occasional)
- TSEN54 (tRNA splicing endonuclease subunit 54): Pontocerebellar hypoplasia type 2 (ORPHA:2524, occasional)
